hsa-miR-1827
Homo sapiens, DIANA-TarBase v9

Targets supported by Chimeric fragments (3):
- NRAS (NRAS proto-oncogene, GTPase)
- BTG2 (BTG anti-proliferation factor 2)
- CEP162 (centrosomal protein 162)

Targets supported by PAR-CLIP (116):
ABRAXAS2, ADCY1, ADNP, AGO1, APC, ARL5B, ATMIN, ATP6V0B, ATXN1, BAZ1B, BEX4, BIRC6, BSG, CALM1, CALM3, CDC27, CEMIP2, CHAC1, CREBZF, CRKL, CSDE1, DEGS1, DYRK1A, EEF2, EIF2B4,
ENKUR, ETV3, EWSR1, FAF2, FAM120A, FOXM1, GDI1, GFRA1, GLCE, GNB1, H2BC21, HAPSTR1, HOXA13, HOXC8, HOXD8, HS2ST1, IFNGR1, INTS2, IRS4, KAT2A, KBTBD6, KBTBD8, KDM2A, KLHL15, LAPTM4A,
LBR, LCOR, LINC02693, MAPRE1, MARCHF7, MTDH, MTPN, MXD3, MYC, NAA15, NDUFV2, NKRF, NUCLEOLIN, PERP, PHB2, PLEC, PLK1, POLD3, PPP1CB, PPP1R3D, PPTC7, PROSER1, PRUNE1, PSAT1, PSMG2,
PTEN, PTOV1, ROGDI, RPL13A, RPP30, RPRD1B, RTL10, RXRB, SERTAD4, SETD1B, SETD5, SMARCC1, SORBS1, SP1, SPCS3, SRP19, SRP9, SRSF10, STC2, TMBIM6, TMEM109, TNKS2, TNPO1, TRIB3, TRIM36,
TSC22D3, TUBB, TUBG1, UBE2E1, UBE2G1, UBE2N, UBE2T, UBN2, USP22, XIAP, XPO1, XRCC5, YWHAZ, ZEB2, ZNF207, ZRANB2
